# uniporter activity

Organism: Canis lupus familiaris
Source: Gene Ontology annotations
Aspect: molecular function
Evidence codes: IBA biological aspect of ancestor; IEA electronic annotation

Catalysis of the transport of a single molecular species across a membrane; transport is independent of the movement of any other molecular species.

Genes annotated directly (1):
- MCU (mitochondrial calcium uniporter): enables, IBA; IEA

Further genes annotated to more specific terms (3):
- SLC2A4 (solute carrier family 2 member 4)
- SLC17A9 (solute carrier family 17 member 9)
- UCP2 (uncoupling protein 2)

Identifier: GO:0015292
Synonyms: facilitated diffusion carrier; single-species transporter activity
Parent terms: is a secondary active transmembrane transporter activity
Child terms with annotated genes: hexose uniporter activity (1); membrane potential driven uniporter activity (2)
